# protoporphyrinogen oxidase activity, oxygen as acceptor

Organism: Candida albicans SC5314
Source: Gene Ontology annotations
Aspect: molecular function
Evidence codes: IBA biological aspect of ancestor; ISS sequence or structural similarity

Catalysis of the reaction: 3 O2 + protoporphyrinogen IX = 3 H2O2 + protoporphyrin IX.

Genes annotated directly (1):
- HEM14 (oxygen-dependent protoporphyrinogen oxidase): enables, ISS PMID:15469520; IBA

Identifier: GO:0004729
Synonyms: oxygen-dependent protoporphyrinogen oxidase activity
Parent terms: is a oxidoreductase activity, acting on the CH-CH group of donors, oxygen as acceptor; is a protoporphyrinogen oxidase activity
